# Abnormal C-peptide level

Organism: Homo sapiens
Source: DisGeNET, all sources
Class: Finding

Score 0.1 to 0.3 (14):
BLK, CEL, GCK, HNF4A, INS, INSR, PDX1, KCNJ11, NEUROD1, PAX4, ABCC8, HNF1A, KLF11, APPL1

UMLS: C4280765
